Organism: Homo sapiens
Source: Harmonizome dataset GDSC Cell Line Gene Expression Profiles
Set type: cell line
Association: gene-cell line associations by differential expression of gene across cell lines
Measurement: gene expression by microarray

High expression (253):
FBLN5, SYNJ1, ASB4, MCF2, HAO2, ARIH2, MERTK, RFPL3, LUZP4, ATP6V1C1, RFPL2, WIPI1, ATP6V0A4, HAS2, OSBPL10, PCLO, HPS5, PILRB, CPVL, OR7E156P, OCA2, RGS20, SLC1A4, SEPTIN4, PRKAR1A,
PARP8, SMPX, ZFYVE26, IL1RAP, GPR143, G3BP2, VPS53, SAMM50, THRAP3, SLC5A4, TBC1D16, ST13, CDC16, MLANA, GPM6A, GPC5, ZFYVE16, PTP4A1, APP, TRPM1, FGF14, ADCY2, AGA, MCOLN1, TDRD3,
HTN1, ST7, SLC19A2, CTSZ, HERC1, CYB5R2, RETSAT, SCAMP3, COL9A1, TYR, OR7A5, ARFGEF2, TMEM255A, KIN, MPV17, TPP1, BIN3, FYCO1, BTD, FARP2, PRKD3, PI15, ITGA9, QPCT, CDS2,
ABCA8, CDK2, HBP1, PDE3B, ASAH1, ACSL3, NSG1, BCAN, NAT8, MRPL35, UBR5, FASTKD4, HOXD1, PMP2, CA14, STX7, CREM, SLC23A2, JAK2, GPR137B, MTHFS, LMTK1, RB1CC1, TESK2, HS3ST2,
USP32, GREB1, SLCO5A1, SCN11A, PDK4, MRPS33, IL3, SLC16A6, CADPS2, TRPM3, MAT1A, CAPN3, RXYLT1, NCALD, ZNF280A, ROPN1B, SEMA5A, NEDD4L, SULT1C2, TOLLIP, SLC45A2, CTNNB1, TYRP1, KCNN2, MITF,
EDNRB, NR4A3, RNF14, MXI1, WBP2, VPS50, RLBP1, SLC31A1, CLASP2, PTRH2, RHCG, RAB11B, PLXNC1, GRSF1, ZNF79, H2BC13, SIGLEC7, ENTPD1, TNR, FASTKD2, FNDC3A, WASHC5, ST3GAL6, MRPL44, HUS1,
BCAS3, SERPINF1, TYW2, ATRNL1, ZNF106, IFT81, TMC6, PTTG1IP, PIR, NARS2, HPS4, BUD23, ZNF12, LEP, LONP2, ZNF623, RNMT, HIPK3, SLC33A1, LRPAP1, EIF4A3, MREG, DAB2, SKIC8, ABCC2,
GDPD5, SDK1, GJB1, PEPD, PLEKHA5, SLC11A2, PGK2, ENOX2, OR1G1, TM9SF2, UBL3, MYEF2, CLN5, DLK1, PTPRS, WDR5B, NADSYN1, DCT, PRRG3, NME5, ITPKB, POLR2F, PRKAG1, ZNF134, MAGEC2,
ITGA7, SMUG1, LCE2B, TIMM10B, CLCN5, HBZ, SDCBP, LCN1, PMEL, TSPO2, GDF11, TLR6, GAGE7, ADCY6, MYO10, CBX4, SCGB1D2, ELSPBP1, OR2W1, CTNND2, HMG20B, SNCA, SIRPA, H4C8, TEX2,
RAB38, TPSD1, GTF2H1, CNTN1, DERA, APPBP2, IL13RA2, CLTC, FUT5, SLC26A2, CST1, WDR25, RAB17, XPO4, OR7E37P, PDE11A, TBC1D22A, CTNS, SNX1, SYNGR1, NRP2, DRD2, LRP4, ANKRD6, DET1,
APC, LZTS1, STAT2

Low expression (292):
TRA2A, SPAG5, DGKZ, CEP135, CDC14A, RAD51AP1, KIF20A, GRK6, CNOT3, THOC6, L2HGDH, CPT1A, SKIL, DBP, TACC3, SPAST, HMMR, PPP1R14B, NFATC2IP, H2AX, PLP2, DEPDC1, ORC6, PIM1, HPCAL4,
ASPM, NUSAP1, ATP5IF1, TTK, KIF2C, BUB1B, KDM5C, BARD1, CENPA, STK38, ATP8B1, MYBL1, TMEM106C, TUBA4A, AXIN1, PPP4C, POLQ, KIF22, OLA1, ARL17A, ADCY7, OIP5, POLE2, MFSD1, RRM1,
HOXB9, STIL, HAUS2, ZNF160, PLCE1, SNRPA1, HMGB2, PDK1, GINS3, RNF5, TUBA1B, YY1AP1, ACTR1B, NDC80, GUCA1A, SMC4, KAT8, HEXA, TTF1, FBN1, TPTE, LEPR, PRDX2, NSD2, PTGDS,
IRF3, MDC1, SLC35F5, PTMA, LTBP3, CDC5L, TRMT112, HSPA1A, TK1, DAPP1, TOP2A, ATF5, TLN2, PTTG3P, FANCA, UBL4A, PPIH, ZNF544, WDTC1, CCNA2, FBXO5, GALNT6, TBL3, IL11, CRISPLD2,
UBE2C, CNKSR1, HNRNPD, DIP2A, ZNF573, H1-10, CDCA8, GPC3, NET1, TUBA1C, ACTR5, CCNB2, CEL, ZSCAN12, DLGAP5, IRF1, CDKN2C, PXMP2, NCAPH, DCAF1, PLAA, NDRG3, HECW1, TTC9, WEE1,
DTL, ARHGAP11A, RRM2, RNASEH2A, MBD4, PRR11, PRC1, F8, MAPK3, WRAP73, MELK, CDC20, CENPE, HDGF, MKI67, F8A1, UNG, ASF1B, HSPA1L, FBXO11, JUN, EFEMP2, RACGAP1, HMGN1, GP6,
NEUROG1, HOXA9, SLC1A2, DNMT1, ARHGAP45, SRPK1, ELL, USP1, PDE4C, KCNMB3, LSM2, KIF15, MAD2L1, IGFLR1, TNFRSF11B, PBK, NEK2, MCM10, DPP3, ID3, CDKN3, PCLAF, RGCC, SPC25, BCAT2,
ZNF250, BUB1, TUBB4B, CCN1, E2F1, PDSS1, RBM22, CDCA3, ACD, KDM2A, ASCL1, KDM4B, SHMT1, ORC1, RTEL1, HTR2A, PEX14, IKZF1, RFC5, BACH2, PCYOX1L, MCM2, TUBB, C5, INHBC,
ATL2, EREG, KIF14, RIN2, KLC1, NDUFS8, CLIC3, SP3, COL4A6, LTB4R, SERPINH1, ROGDI, SNRPD1, BAD, PLK4, WDR76, SMARCA4, CAPZB, ESPL1, EPB41L4B, ARL2, THRA, MKNK2, ZNF287, PRKD2,
IFT52, TBPL1, GNL1, COPG2, YWHAQ, SNRPA, MT1G, RNF126, GNAT2, PKP2, ASS1, RET, UBXN7, ABI3BP, CCDC102B, MYL6, XPO6, TXNL4B, MEA1, PRMT7, PEG3, ALPK1, SLC16A5, H2AC16, TRAIP,
CDT1, KIF11, PSMA6, TPX2, PAQR6, RASAL1, CNOT2, FBXW12, KRAS, SCIN, EZR, ANP32B, AHSG, NBEAL2, LRRFIP1, GADD45G, DOLPP1, DBT, MACROH2A1, ZNF232, FANCG, MCM7, HIRIP3, MRPL11, THAP11,
PSMC3IP, AURKA, GTSE1, FZR1, CENPF, GRK4, NUCKS1, LOC81691, MEAK7, MCUB, RBMS2, NCAPD2, CD101, PPP1R13L, AIP, CENPM, TMEM47

Gene set: SK-MEL-5
Human caucasian skin melanoma cell line; established from a 24 year old Caucasian female. Derived from: axillary node. (BRENDA Tissue and Enzyme Source Ontology, BTO_0002134)
